GO term: phosphatidylinositol bisphosphate binding
Species: Homo sapiens
Database: Gene Ontology annotations
Description: Binding to phosphatidylinositol bisphosphate.
Identifier: GO:1902936
Parent terms: is a anion binding
Child terms with annotated genes: phosphatidylinositol-4,5-bisphosphate binding (85); phosphatidylinositol-3,4-bisphosphate binding (28); phosphatidylinositol-3,5-bisphosphate binding (32)
Aspect: molecular function
Evidence codes: IBA biological aspect of ancestor; IDA direct assay; IEA electronic annotation; TAS traceable author statement

Genes annotated directly (5):
- KCNH1 (potassium voltage-gated channel subfamily H member 1): enables, IDA PMID:27005320
- LAPTM4B (lysosomal protein transmembrane 4 beta): enables, IDA PMID:25588945
- MAPT (microtubule associated protein tau): enables, TAS (causally upstream of signaling) PMID:28386764
- PIRT (phosphoinositide interacting regulator of transient receptor potential channels): enables, IBA; IEA
- PLEKHA1 (pleckstrin homology domain containing A1): enables, TAS

Genes annotated directly: enables, IEA (4):
CFL1, ADAP2, OBSCN, ADAP1

Genes annotated directly: enables, IBA (5):
- CLVS1 (clavesin 1)
- CLVS2 (clavesin 2)
- RLBP1 (retinaldehyde binding protein 1)
- TTPA (alpha tocopherol transfer protein)
- TTPAL (alpha tocopherol transfer protein like)

Further genes annotated to more specific terms (110):
- NCF1 (neutrophil cytosolic factor 1)
- CHMP3 (charged multivesicular body protein 3)
- ACTN2 (actinin alpha 2)
- EXOC1 (exocyst complex component 1)
- FCHSD2 (FCH and double SH3 domains 2)
- SNX20 (sorting nexin 20)
- GSDMC (gasdermin C)
- COMMD1 (copper metabolism domain containing 1)
- SCIN (scinderin)
- GSN (gelsolin)
- PIKFYVE (phosphoinositide kinase, FYVE-type zinc finger containing)
- SYT9 (synaptotagmin 9)
- GSDMD (gasdermin D)
- ATP13A2 (ATPase cation transporting 13A2)
- AKT1 (AKT serine/threonine kinase 1)
- SNX14 (sorting nexin 14)
- WDR45B (WD repeat domain 45B)
- FLII (FLII actin remodeling protein)
- KIF16B (kinesin family member 16B)
- MYO1B (myosin IB)
- PLCZ1 (phospholipase C zeta 1)
- MYO1G (myosin IG)
- AVIL (advillin)
- SLC9A1 (solute carrier family 9 member A1)
- WIPI2 (WD repeat domain, phosphoinositide interacting 2)
- SDCBP (syndecan binding protein)
- GBF1 (golgi brefeldin A resistant guanine nucleotide exchange factor 1)
- PLEK (pleckstrin)
- RAG2 (recombination activating 2)
- SH3PXD2B (SH3 and PX domains 2B)
- SVIL (supervillin)
- SYT7 (synaptotagmin 7)
- WASHC2C (WASH complex subunit 2C)
- ANXA8 (annexin A8)
- FZD7 (frizzled class receptor 7)
- TULP1 (TUB like protein 1)
- PLA2G4E (phospholipase A2 group IVE)
- LDLRAP1 (low density lipoprotein receptor adaptor protein 1)
- HIP1R (huntingtin interacting protein 1 related)
- SYT5 (synaptotagmin 5)
- SNAP91 (synaptosome associated protein 91)
- SYT1 (synaptotagmin 1)
- GAB2 (GRB2 associated binding protein 2)
- RAB35 (RAB35, member RAS oncogene family)
- SDCBP2 (syndecan binding protein 2)
- ZFYVE1 (zinc finger FYVE-type containing 1)
- TRPM3 (transient receptor potential cation channel subfamily M member 3)
- RS1 (retinoschisin 1)
- PARD3 (par-3 family cell polarity regulator)
- DNM2 (dynamin 2)
- DNM1 (dynamin 1)
- AMER1 (APC membrane recruitment protein 1)
- FRMPD4 (FERM and PDZ domain containing 4)
- TWF1 (twinfilin actin binding protein 1)
- TPCN2 (two pore segment channel 2)
- VIL1 (villin 1)
- WDR45 (WD repeat domain 45)
- SESTD1 (SEC14 and spectrin domain containing 1)
- ANXA2 (annexin A2)
- PLCD1 (phospholipase C delta 1)
- PLEK2 (pleckstrin 2)
- PHLDA3 (pleckstrin homology like domain family A member 3)
- VILL (villin like)
- ARAP3 (ArfGAP with RhoGAP domain, ankyrin repeat and PH domain 3)
- ALOX15 (arachidonate 15-lipoxygenase)
- PICALM (phosphatidylinositol binding clathrin assembly protein)
- SNX21 (sorting nexin family member 21)
- KCNQ1 (potassium voltage-gated channel subfamily Q member 1)
- OSBPL2 (oxysterol binding protein like 2)
- MARK1 (microtubule affinity regulating kinase 1)
- AMER2 (APC membrane recruitment protein 2)
- PLEKHA5 (pleckstrin homology domain containing A5)
- TULP3 (TUB like protein 3)
- SNX5 (sorting nexin 5)
- PLEKHA2 (pleckstrin homology domain containing A2)
- TPCN1 (two pore segment channel 1)
- KCNJ1 (potassium inwardly rectifying channel subfamily J member 1)
- JPH2 (junctophilin 2)
- FCHO2 (FCH and mu domain containing endocytic adaptor 2)
- CAPG (capping actin protein, gelsolin like)
- SNX3 (sorting nexin 3)
- GSDME (gasdermin E)
- FCHSD1 (FCH and double SH3 domains 1)
- PLEKHA4 (pleckstrin homology domain containing A4)
- SYTL2 (synaptotagmin like 2)
- SNX18 (sorting nexin 18)
- GSDMA (gasdermin A)
- SYT10 (synaptotagmin 10)
- PLCB1 (phospholipase C beta 1)
- KCNJ2 (potassium inwardly rectifying channel subfamily J member 2)
- STING1 (stimulator of interferon response cGAMP interactor 1)
- HIP1 (huntingtin interacting protein 1)
- ACAP2 (ArfGAP with coiled-coil, ankyrin repeat and PH domains 2)
- DAPP1 (dual adaptor of phosphotyrosine and 3-phosphoinositides 1)
- MAPKAP1 (MAPK associated protein 1)
- TWF2 (twinfilin actin binding protein 2)
- MTSS2 (MTSS I-BAR domain containing 2)
- EXOC7 (exocyst complex component 7)
- PFN1 (profilin 1)
- KRIT1 (KRIT1 ankyrin repeat containing)
- GRAMD2A (GRAM domain containing 2A)
- GSDMB (gasdermin B)
- KCNJ3 (potassium inwardly rectifying channel subfamily J member 3)
- HCN1 (hyperpolarization activated cyclic nucleotide gated potassium channel 1)
- DEFB4A (defensin beta 4A)
- CGAS (cyclic GMP-AMP synthase)
- RPH3A (rabphilin 3A)
- TIRAP (TIR domain containing adaptor protein)
- WIPI1 (WD repeat domain, phosphoinositide interacting 1)
- PFN2 (profilin 2)
